Organism: Homo sapiens
Source: Enrichr library Rummagene kinases
Set type: gene sets mined from supplementary tables of open-access papers
Resource: https://rummagene.com/

Genes (23):
- CCDC6 (coiled-coil domain containing 6)
- CEP85L (centrosomal protein 85L)
- CFAP53 (cilia and flagella associated protein 53)
- CYFIP2 (cytoplasmic FMR1 interacting protein 2)
- DCBLD1 (discoidin, CUB and LCCL domain containing 1)
- DCC (DCC netrin 1 receptor)
- EFCAB14 (EF-hand calcium binding domain 14)
- EIF1AX (eukaryotic translation initiation factor 1A X-linked)
- EIF1AY (eukaryotic translation initiation factor 1A Y-linked)
- GOPC (golgi associated PDZ and coiled-coil motif containing)
- LRIG3 (leucine rich repeats and immunoglobulin like domains 3)
- LRRK2 (leucine rich repeat kinase 2)
- MAST4 (microtubule associated serine/threonine kinase family member 4)
- MSN (moesin)
- MYH9 (myosin heavy chain 9)
- MYO5C (myosin VC)
- PHC3 (polyhomeotic homolog 3)
- SLC12A2 (solute carrier family 12 member 2)
- TFG (trafficking from ER to golgi regulator)
- TMEM139 (transmembrane protein 139)
- TPM3 (tropomyosin 3)
- TPR (translocated promoter region, nuclear basket protein)
- WNK1 (WNK lysine deficient protein kinase 1)

Set: PMC7607175-MOL2-14-2787-s002.xlsx-Sheet1-Supplementary Table S1 Fusion Details Of Rare ROS1 Fusion Events ROS1
Study: PMC7607175
